abnormal internal female genitalia morphology
Mus musculus (genes given as human orthologs), Harmonizome dataset MPO Gene-Phenotype Associations

any structural anomaly of the internal feminine genital organs, including the ovaries, uterine tubes, uterus, uterine cervix, and vagina (Mammalian Phenotype Ontology, MP_0009209)

Link: http://www.informatics.jax.org/searches/Phat.cgi?id=MP:0009209
Set type: phenotype
Association: gene-phenotype associations from phenotyping studies of knockout mice
Measurement: association by various assays depending on phenotype

Genes (322):
LGR4, RANBP9, TIPARP, ELAVL1, WNT7A, IRS2, CHD2, SELENBP1, MEN1, SYCE3, NPR2, PTGS1, LRP2, NOBOX, ZP2, CENPB, WNT9B, EPHA1, WT1, LHX1, NPC1, AHR, EFEMP1, DLG1, VANGL2,
TIMP1, LZTS2, CDK2, IMMP2L, LHCGR, CYP11B2, MKS1, RSPO1, ADRM1, FIGLA, SOX3, NR5A1, GDF9, BMF, MEIOB, LHB, FZD4, TYROBP, PTX3, NR0B1, IFNGR1, CASP2, NCOA3, PDCD4, CASP3,
HOXA10, ACVR2A, MERTK, FBN1, CFTR, RSPO2, FST, SP4, CHST10, GPC3, TRIM25, CCS, VDR, ABCA1, LATS1, SAFB, PRLR, FADS2, GNRH1, PLG, CABLES1, ZP1, TP73, DDX20, PCSK6,
CAV1, ZGLP1, PTGER2, TBX3, SPATA22, TEX12, FANCC, ADM, MST1R, POSTN, TAF4B, PAX2, NOS3, MEOX2, ACSL4, NUPR1, CDKN1B, PHB2, EGR1, FOS, GLI3, GNPAT, GJA4, CSF1, UBE3A,
DAZAP1, NANOS3, GNRHR, MCM9, LIPC, HOXA13, INHBA, CCDC169-SOHLH2, BRCA1, BMAL1, AFP, KRT14, BCL2L1, HSF2, SMPD3, BMPR1B, PTGS2, KL, YBX2, CYP7B1, ESR1, SMC1B, TCF21, HMGA2, CHST8,
AMBP, CCND2, HFM1, PSEN1, SYCE1, FSHR, CRTC1, SGPL1, GPR149, NR1H3, EMX2, MCM8, PIK3CA, PRKCE, NTRK2, NOS2, DDR2, SMCHD1, IL11RA, CACNB4, MSH4, CBL, PAX8, FANCA, OTX1,
PIN1, FOXL2, TOM1L2, PCYT1B, LHX3, BMP5, TMPRSS6, MOS, INHA, BMP15, PTEN, ESR2, TBPL2, AMH, WHRN, GATA5, RAD51C, WWOX, SIRT1, CALCRL, TET1, ZFX, NR5A2, SPO11, SH2B1,
TNF, TIAL1, SYCP1, LHX9, CDK6, PGR, TRIP13, REC8, CBS, IL15, ANTXR1, ATM, SLX4, CDK4, ASPM, ZC3HC1, LHFPL2, RET, TNFAIP6, EBF2, COMT, KPNA1, LEP, FANCG, CD44,
EWSR1, GJA1, CSF2, GGT1, FANCD2, DAZ2, DHX58, CGA, KRAS, FSHB, BCL2, CLPP, HOXA11, GDNF, CCNB1IP1, GALP, OVOL1, NR1H2, HERC2, PGD, KISS1R, NBN, WNT6, FOXN1, ANTXR2,
NOS1, CYP19A1, BRCA2, GHR, MIDN, UBB, MARK2, SYCE2, FOXC1, HPGD, MSH5, KIF19, BECN1, SOD1, OSR1, LOXL1, ATR, SUN1, TGFB2, CEBPB, IL2RG, BAX, FOXJ1, PTPN6, APC,
FANCL, RAD21L1, AKT1, LBR, TP63, COL1A1, DACT1, MAGEL2, PROP1, GADD45G, ADAMTS1, BBS4, PROKR2, DND1, DMRTA1, MCPH1, LIN28A, SALL4, AKT2, FANCM, KIT, PRDM9, ACOX1, PSMC3IP, EXO1,
LIF, MAD2L2, KITLG, RBMS1, HCST, TP53, FZD1, IGF2R, ITGB7, SRY, LAMC1, LMX1A, ZP3, ARID5B, STRA8, FOXO3, NR2F2, NHLH2, PTP4A2, CR1L, KISS1, CYP27B1, CDKN1C, STAR, DMC1,
CACNA2D2, IFNG, PORCN, MLH1, DRD2, CAMK4, TERB1, FAS, MEI4, VGF, HELQ, ERRFI1, CBX2, PTH2, AR, LFNG, WNT4, LEPR, EGFR, CPEB1, PABPC1L, RAB25
